sarcolemma
Mus musculus, Gene Ontology annotations

The outer membrane of a muscle cell, consisting of the plasma membrane, a covering basement membrane (about 100 nm thick and sometimes common to more than one fiber), and the associated loose network of collagen fibers.

Identifier: GO:0042383
Parent terms: is a plasma membrane
Child terms with annotated genes: T-tubule (76)
Aspect: cellular component
Evidence codes: IBA biological aspect of ancestor; IDA direct assay; IEA electronic annotation; IMP mutant phenotype; ISO sequence orthology; ISS sequence or structural similarity; TAS traceable author statement

Genes annotated directly (72):
- Abcc9 (ATP-binding cassette, sub-family C member 9): is active in, IDA PMID:18001767 | located in, IDA (part of cardiac muscle cell) PMID:20656890; IEA
- Acp1 (acid phosphatase 1, soluble): located in, IDA (part of heart) PMID:26213100
- Agrn (agrin): located in, IDA PMID:19376779
- Ahnak (AHNAK nucleoprotein): located in, IEA; ISO
- Alox12 (arachidonate 12-lipoxygenase): is active in, IBA | located in, ISS; ISO; IEA
- Ank2 (ankyrin 2, brain): located in, IDA (part of cell of skeletal muscle) PMID:16292983; IMP PMID:21859974
- Anxa1 (annexin A1): located in, IDA PMID:14506282; IEA
- Anxa2 (annexin A2): located in, IDA PMID:14506282; IEA
- Anxa5 (annexin A5): is active in, IBA | located in, ISO
- Aqp4 (aquaporin 4): located in, IDA PMID:29055082; IEA; ISO
- Atp1a1 (ATPase, Na+/K+ transporting, alpha 1 polypeptide): is active in, IBA | located in, IDA (part of heart) PMID:15485817; IDA (part of cell of skeletal muscle) PMID:16292983; IEA; ISO
- Atp1a2 (ATPase, Na+/K+ transporting, alpha 2 polypeptide): located in, IDA (part of heart) PMID:15485817; IDA (part of cell of skeletal muscle) PMID:16292983; ISO; IEA
- Atp1a3 (ATPase, Na+/K+ transporting, alpha 3 polypeptide): located in, IDA (part of regular ventricular cardiac myocyte) PMID:19376779
- Atp1b1 (ATPase, Na+/K+ transporting, beta 1 polypeptide): located in, IMP (part of heart) PMID:19683723; IEA
- Atp2b4 (ATPase, Ca++ transporting, plasma membrane 4): located in, IDA PMID:19287093
- Bgn (biglycan): located in, IDA (part of cell of skeletal muscle; part of skeletal musculature) PMID:16810681
- Cacna1c (calcium channel, voltage-dependent, L type, alpha 1C subunit): located in, IEA; ISO
- Cacna1h (calcium channel, voltage-dependent, T type, alpha 1H subunit): located in, IDA (part of cardiac muscle cell; part of ventricle cardiac muscle) PMID:21084288; IDA (part of regular ventricular cardiac myocyte; part of neonate stage) PMID:21084288
- Cacng1 (calcium channel, voltage-dependent, gamma subunit 1): located in, ISS; IEA
- Cav3 (caveolin 3): is active in, IBA | located in, IDA (part of cell of skeletal muscle; part of quadriceps femoris muscle) PMID:11115849; IDA (part of cardiac muscle cell; part of cardiac muscle tissue) PMID:12138167; IDA (part of cell of skeletal muscle; part of skeletal muscle tissue) PMID:16319126; IDA (part of cell of skeletal muscle) PMID:16455755; 7 more
- Cdh2 (cadherin 2): located in, IDA PMID:23392350; IEA
- Cib1 (calcium and integrin binding 1): is active in, IBA | located in, IDA PMID:20639889; IEA; ISO
- Cib2 (calcium and integrin binding family member 2): located in, IDA (part of skeletal muscle tissue) PMID:18611855; IEA
- Clcn1 (chloride channel, voltage-sensitive 1): located in, IDA PMID:18008009; IDA PMID:21078869; IDA PMID:7721815; IEA
- Col6a1 (collagen, type VI, alpha 1): located in, IDA (part of cell of skeletal muscle; part of upper arm muscle) PMID:16810681
- Col6a2 (collagen, type VI, alpha 2): located in, IDA (part of cell of skeletal muscle; part of upper arm muscle) PMID:16810681
- Col6a3 (collagen, type VI, alpha 3): located in, IDA (part of cell of skeletal muscle; part of upper arm muscle) PMID:16810681
- Dag1 (dystroglycan 1): is active in, IBA | located in, IDA (part of cell of skeletal muscle; part of quadriceps femoris muscle) PMID:11115849; IDA (part of cell of skeletal muscle; part of skeletal musculature) PMID:11259414; IDA PMID:19931597; IDA PMID:9524190; 2 more
- Des (desmin): is active in, IBA | located in, IDA PMID:11694502; IDA PMID:25394388; IEA; ISO
- Dmd (dystrophin, muscular dystrophy): is active in, IBA | located in, IDA (part of cell of skeletal muscle; part of quadriceps femoris muscle) PMID:11115849; IDA (part of cell of skeletal muscle; part of skeletal musculature) PMID:11259414; IDA PMID:12711699; IDA PMID:16371353; 5 more
- Dst (dystonin): located in, IDA PMID:20209123; IEA
- Dtna (dystrobrevin alpha): located in, TAS PMID:14688250; ISO
- Dtnbp1 (dystrobrevin binding protein 1): located in, IDA PMID:11316798
- Dysf (dysferlin): located in, IDA PMID:12736685; IDA PMID:14506282; IDA (part of cell of skeletal muscle; part of skeletal muscle tissue) PMID:16319126; IDA PMID:16371353; 3 more
- Fkrp (fukutin related protein): located in, IDA PMID:17452335; IEA
- Flot1 (flotillin 1): located in, IDA (part of cell of skeletal muscle) PMID:16455755
- Fxyd1 (FXYD domain-containing ion transport regulator 1): located in, IMP (part of heart) PMID:15563542; ISS; IEA; ISO
- Itga7 (integrin alpha 7): located in, IDA (part of skeletal muscle tissue) PMID:18611855
- Itgb1 (integrin beta 1 (fibronectin receptor beta)): located in, IDA (part of cell of skeletal muscle; part of tongue muscle) PMID:9415431; IDA (part of cell of skeletal muscle; part of intercostal muscle) PMID:9415431; ISO; IEA
- Kcnn2 (potassium intermediate/small conductance calcium-activated channel, subfamily N, member 2): located in, IDA (part of fetal cardiomyocyte) PMID:19815520
- Krt19 (keratin 19): located in, IDA (part of cardiac muscle cell) PMID:15247274
- Krt8 (keratin 8): located in, IDA (part of cardiac muscle cell) PMID:15247274; ISO
- Lama2 (laminin, alpha 2): located in, IDA (part of cell of skeletal muscle; part of quadriceps femoris muscle) PMID:11115849; IDA PMID:9524190
- Lamp1 (lysosomal-associated membrane protein 1): located in, IDA PMID:14506282
- Mlip (muscular LMNA-interacting protein): located in, IDA PMID:26359501; IEA
- Nos1 (nitric oxide synthase 1, neuronal): located in, IDA PMID:7545544; IEA; ISO
- Obscn (obscurin, cytoskeletal calmodulin and titin-interacting RhoGEF): is active in, IBA | located in, IDA PMID:23392350; IEA
- Pgm5 (phosphoglucomutase 5): is active in, IBA | located in, IDA (part of skeletal muscle tissue) PMID:7890770; IEA; ISO
- Plec (plectin): is active in, IDA PMID:17389230; IBA | located in, ISS; ISO; IEA
- Popdc1 (popeye domain cAMP effector 1): is active in, IBA | located in, IDA PMID:24066022; ISS; IEA; ISO
- Popdc2 (popeye domain containing 2): is active in, IBA | located in, ISS; IEA; ISO
- Ppp3r1 (protein phosphatase 3, regulatory subunit B, alpha isoform (calcineurin B, type I)): located in, IDA PMID:20639889; IEA
- Ryr1 (ryanodine receptor 1, skeletal muscle): is active in, IBA | located in, ISO; IEA
- Ryr2 (ryanodine receptor 2, cardiac): is active in, IBA | located in, ISO; IEA
- Scn5a (sodium channel, voltage-gated, type V, alpha): located in, IEA; ISO
- Sgca (sarcoglycan, alpha (dystrophin-associated glycoprotein)): located in, IDA PMID:10481911; IDA (part of cell of skeletal muscle; part of skeletal muscle tissue) PMID:10678176; IDA (part of cell of skeletal muscle; part of quadriceps femoris muscle) PMID:11115849; IDA (part of cell of skeletal muscle; part of skeletal musculature) PMID:11259414; 2 more
- Sgcb (sarcoglycan, beta (dystrophin-associated glycoprotein)): is active in, IBA | located in, IDA (part of cell of skeletal muscle; part of skeletal muscle tissue) PMID:10678176; IEA
- Sgcd (sarcoglycan, delta (dystrophin-associated glycoprotein)): is active in, IBA | located in, IDA PMID:10481911; IDA (part of cell of skeletal muscle; part of skeletal muscle tissue) PMID:10678176; IDA PMID:16403451; IEA
- Sgcg (sarcoglycan, gamma (dystrophin-associated glycoprotein)): is active in, IBA | located in, IDA (part of cell of skeletal muscle; part of skeletal muscle tissue) PMID:10678176; IEA
- Sgcz (sarcoglycan zeta): is active in, IBA | located in, IEA
- Slc2a4 (solute carrier family 2 (facilitated glucose transporter), member 4): located in, IDA (part of cell of skeletal muscle) PMID:16455755; ISO; IEA
- Slc8a1 (solute carrier family 8 (sodium/calcium exchanger), member 1): located in, IDA (part of heart) PMID:15485817; IDA (part of cell of skeletal muscle) PMID:16292983; ISO
- Slc8a3 (solute carrier family 8 (sodium/calcium exchanger), member 3): is active in, IBA | located in, IDA PMID:14722618; IEA; ISO
- Smpd4 (sphingomyelin phosphodiesterase 4): located in, IDA PMID:25180167; IEA
- Snta1 (syntrophin, acidic 1): is active in, IBA | located in, IDA (part of cell of skeletal muscle; part of quadriceps femoris muscle) PMID:11115849; IEA; ISO
- Sspn (sarcospan): is active in, IBA | located in, IDA (part of cell of skeletal muscle; part of quadriceps femoris muscle) PMID:11115849; IEA
- Svil (supervillin): located in, IDA PMID:12711699
- Sync (syncoilin): is active in, IBA | located in, IDA PMID:11694502
- Synm (synemin, intermediate filament protein): is active in, IBA | located in, IDA (part of tibialis anterior) PMID:25567810
- Trim72 (tripartite motif-containing 72): is active in, IBA | located in, IDA PMID:19029292; IDA PMID:19043407; IEA
- Utrn (utrophin): located in, IDA (part of slow muscle cell) PMID:12808150
- Vcl (vinculin): located in, IDA PMID:26359501; IEA; ISO

Genes annotated directly: located in, IEA (20):
- Cacnb1 (calcium channel, voltage-dependent, beta 1 subunit)
- Cacnb2 (calcium channel, voltage-dependent, beta 2 subunit)
- Camk2d (calcium/calmodulin-dependent protein kinase II, delta)
- Cavin4 (caveolae associated 4)
- Dlg1 (discs large MAGUK scaffold protein 1)
- Fgf13 (fibroblast growth factor 13)
- Kcnb1 (potassium voltage gated channel, Shab-related subfamily, member 1)
- Kcnd3 (potassium voltage-gated channel, Shal-related family, member 3)
- Kcnk2 (potassium channel, subfamily K, member 2)
- Myot (myotilin)
- Ppp3ca (protein phosphatase 3, catalytic subunit, alpha isoform)
- Rtn2 (reticulon 2 (Z-band associated protein))
- Sgce (sarcoglycan, epsilon)
- Slc27a6 (solute carrier family 27 (fatty acid transporter), member 6)
- Slmap (sarcolemma associated protein)
- Sntb1 (syntrophin, basic 1)
- Sntg2 (syntrophin, gamma 2)
- Stac (src homology three (SH3) and cysteine rich domain)
- Stac2 (SH3 and cysteine rich domain 2)
- Stac3 (SH3 and cysteine rich domain 3)

Genes annotated directly: located in, ISO; IEA (16):
- Abcc8 (ATP-binding cassette, sub-family C member 8)
- Bsg (basigin)
- Cacna1s (calcium channel, voltage-dependent, L type, alpha 1S subunit)
- Casq1 (calsequestrin 1)
- Fgf6 (fibroblast growth factor 6)
- Flnc (filamin C, gamma)
- Ghrhr (growth hormone releasing hormone receptor)
- Kcnj11 (potassium inwardly rectifying channel, subfamily J, member 11)
- Kcnj8 (potassium inwardly-rectifying channel, subfamily J, member 8)
- Ncstn (nicastrin)
- Oprk1 (opioid receptor, kappa 1)
- Psen1 (presenilin 1)
- Slc2a1 (solute carrier family 2 (facilitated glucose transporter), member 1)
- Slc38a2 (solute carrier family 38, member 2)
- Slc8b1 (solute carrier family 8 (sodium/lithium/calcium exchanger), member B1)
- Slc9a1 (solute carrier family 9 (sodium/hydrogen exchanger), member 1)

Genes annotated directly: located in, ISS; IEA; ISO (6):
Ank3, Aqp1, Ccdc78, Kcnd2, Pde9a, Slc2a5

Genes annotated directly: is active in, IBA (5):
Anxa8, Cav1, Cav2, Popdc3, Ryr3

Genes annotated directly: located in, ISO (30):
Adcy5, Adcy6, Adrb2, Akap6, Alox5, Ank1, Anxa6, Ca4, Cacna1d, Cd36, Cd59a, Cd59b, Chrm4, Cltc, Ctsb, Dlst, Fas, Gnas, Got2, Kcnq1, Nos3, Oprm1, Pemt, Plcb3, Pld2,
Prkcq, Prkg1, Ptk2, Stx4a, Vcam1

Further genes annotated to more specific terms (37):
Adra1a, Adra1b, Akap7, Bin1, Cacna2d1, Cacnb3, Cacng4, Cacng6, Cacng7, Cacng8, Capn3, Ednra, Esr1, Ezr, Igf1r, Kcnj12, Kcnj2, Kcnj3, Kcnj5, Msn, Nos1ap, Ppp3cb, Prkar2a, Prkce, Rdx,
Rem1, Rrad, Scn1a, Scn1b, Scn2a, Scn2b, Slc30a1, Sri, Stbd1, Tgfb3, Tmem151a, Vdr
